Organism: Homo sapiens
Source: Harmonizome dataset Klijn et al., Nat. Biotechnol., 2015 Cell Line Gene Mutation Profiles
Set type: cell line
Association: gene-cell line associations by mutation of gene in cell line
Measurement: single nucleotide polymorphism by microarray

Genes (247):
AAAS, ACIN1, ADCY2, ALG9, AMER3, ANK2, ANKRD12, ANKRD45, ANO8, APLP1, ARHGAP21, ARID5B, ARIH1, ASB16-AS1, ASH2L, ASPM, ATP13A3, ATR, BAG6, BAZ2A, BCL6, BDP1, BHMT, BIVM-ERCC5, BRINP3,
C1orf159, CBFB, CCDC124, CCDC15, CCNA2, CCNH, CDH7, CEACAM7, CEP63, CFAP61, CFAP65, CHRM3, CIAO2B, CIT, CLOCK, CNNM4, CNOT3, CNR1, CRCP, CSMD2, CTTNBP2NL, DBF4, DENND5B, DIS3, DMD,
DNHD1, DNMT3A, DOCK7, DPF2, DPY19L3, DSC3, DUS1L, DYRK2, EAF2, ECE2, EGFR, ELAVL3, EPRS1, ERCC5, ERICH1, ETV3, EVC2, F11R, F5, FAM162B, FAM171A1, FDXR, FEM1C, FERMT1, FOXD1,
FRMPD1, FSTL4, GABRB3, GALNT2, GARRE1, GFI1, GFPT1, GMNN, GPATCH2, GPATCH8, GPT2, GREB1L, GRPR, HCFC1, HELB, HGSNAT, HNRNPUL2, HOXA4, HTT, HYDIN, IHH, INPP5E, IREB2, KAT6A, KATNIP,
KCNH4, KCTD12, KDM1B, KEAP1, KIF21A, KLHL26, KLHL32, LAMC1, LDHB, LENG8, LONP2, MAGI1, MAP3K4, MCRIP1, MDN1, MED25, MUC4, MYCBP2, MYO7A, MYO7B, MYO9B, NAALADL1, NAP1L4, NAT10, NDUFA7,
NES, NIPBL, NKX1-2, NOTCH2, NOX4, NPC1L1, NRXN1, NSD1, NUP210, NUP85, OCA2, ODF2, OPRL1, OPTN, OR10G2, ORC1, OSBP, OXCT1, PCDHB6, PCDHGA7, PDIA4, PFKL, PI4KB, PIEZO2, PIGN,
PKHD1L1, PLCG1, PLOD1, PLXNB1, PNPLA7, POLD1, POLE, POLQ, POU6F2, PPP1R9B, PRKAR1B, PRKCSH, PRTFDC1, PTPA, PTPN9, QSOX2, RABL6, RAD50, RAD54L2, RFX7, RIMS2, RLF, RNF169, RNF20, RUSC1,
RYR2, SACK1E, SAMD9L, SCFD1, SCN2A, SDE2, SENP7, SEPHS2, SEPTIN8, SERPINB5, SIK3, SKIC3, SLC35E2A, SLC38A6, SLC7A5, SLC9D1, SLITRK5, SMG1, SON, SOS2, SP1, SPART, SPATA13, SRRM5, ST18,
STRN, SYNE3, TBC1D7, TBC1D8, TDRD1, TENM1, TENM3, TEPSIN, THAP9, TMEM185A, TMEM219, TMEM63B, TNPO2, TP53, TRAPPC9, TREML4, TRIP11, TRMT10C, TSHZ1, TSNARE1, TTC9, TTYH2, UNC79, UQCRH, USP31,
VASH2, VPS33B, WDR26, WNK1, XPO6, ZBTB26, ZDHHC11, ZKSCAN8, ZNF266, ZNF268, ZNF420, ZNF510, ZNF530, ZNF564, ZNF579, ZNF616, ZNF749, ZNF771, ZNF827, ZNF850, ZSCAN18, ZSCAN26

Gene list: DMS 454
disease: carcinoma, small cell (Cell Line Ontology, CLO_0002798)
